Phenotype: Dislocation of toes
Species: Homo sapiens
Database: Human Phenotype Ontology gene annotations
Identifier: HP:0008141
Parent terms: is a Abnormal toe morphology; is a Lower extremity joint dislocation

Genes with this phenotype in their diseases (1):
- FHL1 (four and a half LIM domains 1): Uruguay faciocardiomusculoskeletal syndrome (OMIM:300280, 1/3)
